Organism: Rattus norvegicus
Source: miEAA, GO Annotations indirect mature

microRNAs (2):
- rno-miR-124-3p
- rno-miR-34a-5p

microRNA set: hepatocyte growth factor receptor signaling pathway (GO:0048012)
